neuroblastoma
Drosophila melanogaster, Alliance of Genome Resources disease annotations

An autonomic nervous system neoplasm that derives from immature nerve cells.

Identifier: DOID:769
Synonyms: neuroblastomas
Parent terms: is a autonomic nervous system neoplasm; is a Primitive Peripheral Neuroectodermal Tumors; is a Neuroblastic Tumor
Child terms with annotated genes: olfactory neuroblastoma (1)
Evidence codes: IEA electronic annotation

Associated genes (19):
- unc-104 (uncoordinated-104): implicated via orthology, IEA based on KIF1B (Hsa)
- NKAIN (Na,K-ATPase Interacting): marker via orthology, IEA based on NKAIN2 (Hsa)
- mav (maverick): marker via orthology, IEA based on NODAL (Hsa)
- l(2)gl (lethal (2) giant larvae): implicated, CEA (l(2)gl<4>) PMID:28304815
- lin-28 (lin-28): implicated via orthology, IEA based on Lin28b (Mmu)
- Alk (Anaplastic lymphoma kinase): implicated, CEA (Alk<F1251L>) PMID:35972154; CEA (Alk<D1347A.Y1355S>) PMID:35972154; CEA (Alk<Y1355S>) PMID:35972154 | implicated via orthology, IEA based on ALK (Hsa), ltk (Dre); IEA based on ALK (Hsa)
- ltk: implicated, CEA (P{UAS-ltk.mne}unspecified) PMID:29317532
- SmE (Small ribonucleoprotein particle protein SmE): marker via orthology, IEA based on SNRPE (Hsa)
- PHDP (Putative homeodomain protein): implicated via orthology, IEA based on PHOX2B (Hsa)
- fw (furrowed): implicated via orthology, IEA based on Cd55 (Rno)
- CG7772 (uncharacterized protein): marker via orthology, IEA based on MTFP1 (Hsa)
- osa (osa): implicated via orthology, IEA based on ARID1A (Hsa), ARID1B (Hsa)
- Nf1 (Neurofibromin 1): implicated via orthology, IEA based on nf1a (Dre)
- InR (Insulin-like receptor): implicated via orthology, IEA based on IGF1R (Hsa)
- Hasp (Hig-anchoring scaffold protein): implicated via orthology, IEA based on Cd55 (Rno)
- NSD (Nuclear receptor binding SET domain protein): implicated via orthology, IEA based on NSD1 (Hsa)
- Caf1-180 (Chromatin assembly factor 1, p180 subunit): implicated via orthology, IEA based on CHAF1A (Hsa) | marker via orthology, IEA based on CHAF1A (Hsa)
- p53 (p53): implicated via orthology, IEA based on TP73 (Hsa), tp53 (Dre)
- awd (abnormal wing discs): implicated via orthology, IEA based on NME1 (Hsa)

Shown not to apply (1):
- ltk : not implicated, CEA (P{UAS-ltk.F}unspecified) PMID:29317532

Further genes annotated to more specific terms (1):
sima
